Organism: Rattus norvegicus
Source: miEAA, miRWalk GO mature

microRNAs (2):
- rno-miR-132-3p
- rno-miR-145-5p

microRNA set: GO0010042 response to manganese ion
